Phenotype: Posterior vertebral hypoplasia
Species: Homo sapiens
Database: Human Phenotype Ontology gene annotations
Identifier: HP:0008451
Parent terms: is a Vertebral hypoplasia

Genes with this phenotype in their diseases (1):
- COL11A1 (collagen type XI alpha 1 chain): fibrochondrogenesis 1 (OMIM:228520)
